HOMEZ (homeobox and leucine zipper encoding)
Homo sapiens, ChEA3 tissue library, cervix

Content: genes co-expressed with the factor in samples of this tissue

Co-expressed genes (300):
ZNF609, ANKRD34A, SLC41A1, RPRD2, SYCE2, KLF5, STC2, ZNF398, RORC, NCOA6, DCLRE1B, DDX11L2, CDCA7L, ZBTB24, SNX33, TGM4, CMTM1, AMER1, SMG7, ING2, ZBTB12, B4GALT7, ZDHHC9, MAPKAPK3, AK2,
TLCD3A, FHL3, EIF1P4, JPT2, CAP2P1, PARS2, ZBTB14, ZDHHC3, ANKS6, LSM12P1, OSBP, KLF3, GORASP2, TADA1, DUSP5P1, SH3BP5L, ZNF239, WASF2, AC021106.1, TMEM253, ACSBG2, MACIR, GPATCH4, WDR53, AC006449.1,
AC006449.2, DDX11L1, HMG20A, AMD1P3, DUS4L, ZNF497, ZNF691, RP11-597M17.2, HHLA1, LSM14A, PARN, CHAMP1, TTC12, TRIM25, AL022067.1, REM2, FAM222B, ZNF664, PATL1, PSMD4P1, RP11-438J1.1, EIF2S2, ACVR1B, DMTN, SH3KBP1,
TSKU, RAB6B, TCFL5, RP11-597M17.3, POGK, SYNPO, ELF4, SLC35G1, CCNB3, KLHL12, NDE1, LRRK1, PRSS16, ABHD17C, TBC1D22B, MYO16, GOLPH3L, PPP1R11, VANGL1, ZNF112, ASB13, RP11-381E24.1, PRR5-ARHGAP8, RAET1K, MBLAC2,
TMEM92, IL22RA1, RP11-109N23.6, HCG4B, RMI2, BAZ1B, ATXN7L1, MCU, RHNO1, S100A16, ZBED8, ZNF768, GNMT, KLK1, GPD1, RP11-550F7.1, ZNF473, SMYD5, TNNT1, TAF5L, BRD7, GABRP, DEDD, CLMB, RRP1B,
CSNK2A2, ZNF488, TPBG, SP1, SERINC2, TUBB8P1, NTS, CNOT11, WAC, MTHFSD, PPP1R26, RNF216, PRKAB2, RP11-435F17.3, TMEM164, CHCHD4, RPL13AP20, SLK, MPZL2, LYSMD1, MTCO3P39, SMIM24, PROSER1, UBE2Q1, HMGA1,
HYI, NODAL, UNG, PRCD, BANF1P2, SLPI, ZFP91, RTKN, CFB, SLC38A5, RNF220, HPS3, PSORS1C1, FNTB, AL109927.1, SH2D4A, ZKSCAN4, CAMTA2, RP11-244H3.4, PIGCP1, UBQLN4, LENEP, TIGD2, ANO7L1, RUSF1,
CP, UBAP2L, CCDC87, POLR3G, ASXL2, CTD-3199J23.6, C13orf42, BORCS8-MEF2B, ANKRD29, COMMD7, ZNF229, RRAS, AL109923.1, C11orf24, IGLJCOR18, ZSCAN21, FNDC8, SERPINB6, RASA3, SSTR5, SAP130, PLEKHA8P1, TSLIG3A, BUD13, MYL12BP1,
PI4KB, EIF2AK1, CFAP161, ZSWIM5, DYNLL2, FOLR1, NCAPH, CDPF1, FRS3, CCDC68, ZNF395, TTC9B, DDI2, ZNF740, AC005943.2, ZMIZ2, AUNIP, TUBA4A, SEC14L1P1, KRT87P, VCF1, RP11-390G14.1, EPDR1, LPAR2, PLP2,
SRP68, DEPDC7, NUTM1, C3, AATF, TLR6, FBXO45, NKAIN4, SEC24B, RP11-561N12.8, RHOC, MTND3P22, FXYD5, TMEM221, RPS3, HSD17B1P1, SMAP1, SUFU, RP11-111K18.1, WBP1LP2, ZNF146, CPSF7, AGPAT1, RP4-800G7.1, CMC4,
PABPC1, RP11-177C12.1, PIGT, HAS3, AC011043.2, AC011841.1, CDK5R2, PLA2G12AP1, ALX1, MCM10, RP4-657E11.10, RP11-129O7.2, PHF21A, DAXX, WASH4P, PAGE2B, HOXC9, A4GALT, RP11-111H13.1, MSL3B, BTRC, PLD4, VSIG10L, TSPAN15, RP11-343C2.11,
HLA-U, ACE2, RP11-1070A24.1, IL33R, CAPNS1, REPS1, RTN4IP1, KIF2A, SAMD10, SLC25A43, DOCK9, RBM27, RP11-565P22.6, ZFP62, RP11-507K13.6, MOB3C, TRIM74, EBAG9P1, CGA, AC004057.1, STX5, RP11-56M3.1, CASC3, PFKFB1, ERFE
